Organism: Danio rerio
Source: ZFIN single-gene phenotypes, by affected structure or process
Aspect: biological process

Genes whose perturbation gives this phenotype (2):
- itga5 (integrin subunit alpha 5): (disrupted) itga5<kt451/kt451> ZDB-PUB-121102-42
- mab21l1 (mab-21-like 1): (decreased process quality) mab21l1<mw714/mw714> ZDB-PUB-210212-8

Phenotype: cornea development in camera-type eye
The progression of the cornea over time, from its formation to the mature structure. The cornea is the transparent structure that covers the anterior of the eye.
Identifier: GO:0061303
Parent terms: is a animal gross anatomical part developmental process; part of camera-type eye development
